Organism: Mus musculus
Source: Gene Ontology annotations
Aspect: molecular function
Evidence codes: IBA biological aspect of ancestor; IDA direct assay; IEA electronic annotation; IEP expression pattern; IMP mutant phenotype

Genes annotated directly (9):
- Bsn (bassoon): enables, IDA (occurs in cochlear hair cell ribbon synapse) PMID:21092861; IMP (occurs in cochlear hair cell ribbon synapse) PMID:21092861; IDA (occurs in Schaffer collateral - CA1 synapse) PMID:26793095; IDA (occurs in glutamatergic synapse; occurs in brain) PMID:26793095; 5 more
- Ctbp2 (C-terminal binding protein 2): enables, IDA (occurs in photoreceptor ribbon synapse) PMID:26929012; IDA (occurs in glutamatergic synapse; occurs in retina) PMID:26929012; IMP (occurs in photoreceptor ribbon synapse) PMID:26929012; IMP (occurs in glutamatergic synapse; occurs in retina) PMID:26929012
- Erc1 (ELKS/RAB6-interacting/CAST family member 1): enables, IDA (occurs in hippocampal formation) PMID:27537483; IEP (occurs in hippocampal formation) PMID:27537483; IMP (occurs in hippocampal formation) PMID:27537483; IBA
- Erc2 (ELKS/RAB6-interacting/CAST family member 2): enables, IDA (occurs in hippocampal formation) PMID:27537483; IEP (occurs in hippocampal formation) PMID:27537483; IMP (occurs in hippocampal formation) PMID:27537483; IBA
- Pclo (piccolo (presynaptic cytomatrix protein)): enables, IDA PMID:26793095; IMP PMID:26793095; IBA
- Rimbp2 (RIMS binding protein 2): enables, IDA (occurs in glutamatergic synapse; occurs in hippocampal formation) PMID:27671655; IMP (occurs in glutamatergic synapse; occurs in hippocampal formation) PMID:27671655
- Rims1 (regulating synaptic membrane exocytosis 1): enables, IDA (occurs in hippocampal formation) PMID:21241895; IMP (occurs in hippocampal formation) PMID:21241895; IDA (occurs in hippocampal formation) PMID:27537483; IEP (occurs in hippocampal formation) PMID:27537483; 3 more
- Rims2 (regulating synaptic membrane exocytosis 2): enables, IDA (occurs in hippocampal formation) PMID:21241895; IMP (occurs in hippocampal formation) PMID:21241895; IDA (occurs in hippocampal formation) PMID:27537483; IEP (occurs in hippocampal formation) PMID:27537483; 3 more
- Rims3 (regulating synaptic membrane exocytosis 3): enables, IBA

GO term: structural constituent of presynaptic active zone
The action of a molecule that contributes to the structural integrity of a presynaptic active zone.
Identifier: GO:0098882
Synonyms: structural constituent of active zone
Parent terms: is a structural constituent of synapse
